oxidative phosphorylation
Danio rerio, ZFIN single-gene phenotypes, by affected structure or process

The phosphorylation of ADP to ATP that accompanies the oxidation of a metabolite through the operation of the respiratory chain. Oxidation of compounds establishes a proton gradient across the membrane, providing the energy for ATP synthesis.

Identifier: GO:0006119
Synonyms: respiratory-chain phosphorylation
Parent terms: is a aerobic respiration
Child terms with annotated genes: aerobic electron transport chain (5); ATP synthesis coupled electron transport (5)
Aspect: biological process

Genes whose perturbation gives this phenotype (4):
- ppargc1b (peroxisome proliferator-activated receptor gamma, coactivator 1 beta): (increased occurrence) WT + MO1-ppargc1b ZDB-PUB-190422-21
- ppargc1a (peroxisome proliferator-activated receptor gamma, coactivator 1 alpha): (decreased occurrence) WT + MO6-ppargc1a ZDB-PUB-190422-21
- mpv17 (mitochondrial inner membrane protein MPV17): (decreased occurrence) mpv17<a9/a9> ZDB-PUB-190306-3
- scn1lab (sodium channel, voltage-gated, type I like, alpha b): (decreased rate) scn1lab<s552/s552> ZDB-PUB-160412-1

Further genes annotated to more specific terms (5):
- gtpbp3 (GTP binding protein 3, mitochondrial)
- mto1 (mitochondrial tRNA translation optimization 1)
- pink1 (PTEN induced kinase 1)
- prkn (parkin RBR E3 ubiquitin protein ligase)
- sdhb (succinate dehydrogenase complex, subunit B, iron sulfur (Ip))
